# Hutchinson'S Melanotic Freckle

Organism: Homo sapiens
Source: Harmonizome dataset DisGeNET Gene-Disease Associations
Set type: disease
Association: gene-disease associations curated from genetic association studies
Measurement: genetic association by data aggregation from genome-wide association and other genetic association studies

Genes (8):
BRAF, CD274, ERBB3, MARCHF1, MLH1, MSH2, NPY, PRAME

Link: https://www.disgenet.org/browser/0/1/0/C0149722
